# Gpr89

Organism: Mus musculus
Source: miEAA, miRTarBase mature

microRNAs (2):
mmu-miR-26a-5p, mmu-miR-149-5p
